MACROD2 (Homo sapiens): relations recorded in MSigDB transcription factor motif sets

MACROD2 has its expression controlled by EGR1; EGR2; EGR3; FOXA1; NRF1; PCBP1; PTF1A; SMAD4; SP1; TFCP2.